# positive regulation of T cell mediated immunity

Organism: Mus musculus
Source: Gene Ontology annotations
Aspect: biological process
Evidence codes: IDA direct assay; IMP mutant phenotype

Any process that activates or increases the frequency, rate, or extent of T cell mediated immunity.

Genes annotated directly (2):
- Ptprc (protein tyrosine phosphatase receptor type C): acts upstream of or within, IMP PMID:6233370; IMP PMID:8566034
- Zbtb1 (zinc finger and BTB domain containing 1): involved in, IDA PMID:22753936

Further genes annotated to more specific terms (82):
Arid5a, Azgp1, B2m, Cd1d1, Cd24a, Cd55, Cd55b, Cd7, Cd81, Cyrib, Dennd1b, Fadd, Fbxo38, Foxp3, Fzd5, Gata3, H2-D1, H2-K1, H2-L, H2-M1, H2-M10.1, H2-M11, H2-M2, H2-M3, H2-M9,
H2-Q10, H2-Q6, H2-Q7, H2-Q8, H2-Q9, H2-T23, H2-T24, H2-T3, H2-T5, H60b, H60c, Hspa8, Hspd1, Ifng, Il12a, Il12b, Il18, Il18r1, Il1b, Il1r1, Il23a, Il4, Il6, Klhl22, Malt1,
Map3k7, Mr1, Nectin2, Nlrp3, Nmu, Nmur1, P2rx7, Pnp, Prkaa1, Prkcz, Pvr, Raet1a, Raet1b, Raet1c, Raet1d, Raet1e, Rsad2, Sash3, Sectm1a, Sectm1b, Slamf1, Slc22a13, Stx7, Tap2, Tbx21,
Tnfsf4, Traf2, Traf6, Ufl1, Xcl1, Ywhag, Zp3

Identifier: GO:0002711
Synonyms: positive regulation of T lymphocyte mediated immunity; positive regulation of T-cell mediated immunity; positive regulation of T-lymphocyte mediated immunity; up regulation of T cell mediated immunity; up-regulation of T cell mediated immunity; upregulation of T cell mediated immunity
Parent terms: is a positive regulation of lymphocyte mediated immunity; is a regulation of T cell mediated immunity; is a positive regulation of adaptive immune response based on somatic recombination of immune receptors built from immunoglobulin superfamily domains
Regulates: positively regulates T cell mediated immunity
Child terms with annotated genes: positive regulation of type IV hypersensitivity (1); positive regulation of T cell mediated cytotoxicity (44); positive regulation of T cell cytokine production (32); positive regulation of T cell mediated immune response to tumor cell (9); positive regulation of peripheral T cell tolerance induction (1)
